Great Island virus VP7
Homo sapiens, Enrichr library Virus-Host PPI P-HIPSTer 2020

Set type: human proteins that interact, or are predicted to interact, with a virus or viral protein
Resource: http://phipster.org/

Genes (18):
- APP (amyloid beta precursor protein)
- ARHGEF4 (Rho guanine nucleotide exchange factor 4)
- B2M (beta-2-microglobulin)
- BAG3 (BAG cochaperone 3)
- BRCA1 (BRCA1 DNA repair associated)
- CDK2 (cyclin dependent kinase 2)
- ELAVL1 (ELAV like RNA binding protein 1)
- FLNA (filamin A)
- FN1 (fibronectin 1)
- GRB2 (growth factor receptor bound protein 2)
- NPM1 (nucleophosmin 1)
- PFAS (phosphoribosylformylglycinamidine synthase)
- RB1 (RB transcriptional corepressor 1)
- RBL1 (RB transcriptional corepressor like 1)
- RBL2 (RB transcriptional corepressor like 2)
- SRC (SRC proto-oncogene, non-receptor tyrosine kinase)
- STAT1 (signal transducer and activator of transcription 1)
- STAT3 (signal transducer and activator of transcription 3)
